Gene list: Abnormal Bone Marrow Cell Morphology/Development MP:0002398
Species: Mus musculus
Database: Enrichr library MGI Mammalian Phenotype Level 4 2024
Set type: genes associated with a phenotype
Resource: http://www.informatics.jax.org/

Genes (71):
- Prdx2 (peroxiredoxin 2)
- Fig4 (FIG4 phosphoinositide 5-phosphatase)
- Cebpe (CCAAT/enhancer binding protein epsilon)
- Sipa1 (signal-induced proliferation associated gene 1)
- Xrcc5 (X-ray repair complementing 5)
- Kmt2e (lysine (K)-specific methyltransferase 2E)
- Was (Wiskott-Aldrich syndrome)
- Creb3l1 (cAMP responsive element binding protein 3-like 1)
- Smap1 (small ArfGAP 1)
- Ptpn2 (protein tyrosine phosphatase, non-receptor type 2)
- Slc37a4 (solute carrier family 37 (glucose-6-phosphate transporter), member 4)
- Son (Son DNA binding protein)
- Xrcc6 (X-ray repair cross complementing 6)
- Mecom (MDS1 and EVI1 complex locus)
- Cbfb (core binding factor beta)
- Cebpa (CCAAT/enhancer binding protein alpha)
- Cdkn1a (cyclin dependent kinase inhibitor 1A)
- Dido1 (death inducer-obliterator 1)
- Fes (Fes proto-oncogene, tyrosine kinase)
- Twsg1 (twisted gastrulation BMP signaling modulator 1)
- Lrfn2 (leucine rich repeat and fibronectin type III domain containing 2)
- Csf1 (colony stimulating factor 1 (macrophage))
- Ctsg (cathepsin G)
- Dkc1 (dyskeratosis congenita 1, dyskerin)
- Abcg2 (ATP binding cassette subfamily G member 2 (Junior blood group))
- Nfkb1 (nuclear factor of kappa light polypeptide gene enhancer in B cells 1, p105)
- Asxl1 (ASXL transcriptional regulator 1)
- Csf2rb (colony stimulating factor 2 receptor, beta, low-affinity (granulocyte-macrophage))
- Csf3r (colony stimulating factor 3 receptor)
- Rad50 (RAD50 double strand break repair protein)
- Islr (immunoglobulin superfamily containing leucine-rich repeat)
- Npm1 (nucleophosmin 1)
- Picalm (phosphatidylinositol binding clathrin assembly protein)
- Id1 (inhibitor of DNA binding 1, HLH protein)
- Gadd45b (growth arrest and DNA-damage-inducible 45 beta)
- Il13ra2 (interleukin 13 receptor, alpha 2)
- Jam2 (junction adhesion molecule 2)
- Msi2 (musashi RNA-binding protein 2)
- Ifng (interferon gamma)
- Diaph1 (diaphanous related formin 1)
- Lgmn (legumain)
- Gja1 (gap junction protein, alpha 1)
- THUMPD3-AS1
- Dok1 (docking protein 1)
- Trim21 (tripartite motif-containing 21)
- Cbl (Cbl proto-oncogene)
- MIR146A
- Sac3d1 (SAC3 domain containing 1)
- Chordc1 (cysteine and histidine rich domain containing 1)
- Bmi1 (Bmi1 proto-oncogene, polycomb ring finger)
- Dusp5 (dual specificity phosphatase 5)
- Ctc1 (CTS telomere maintenance complex component 1)
- Ppt2 (palmitoyl-protein thioesterase 2)
- Snrnp40 (small nuclear ribonucleoprotein 40 (U5))
- Il31ra (interleukin 31 receptor A)
- Rgs18 (regulator of G-protein signaling 18)
- Matk (megakaryocyte-associated tyrosine kinase)
- Ikbkg (inhibitor of kappaB kinase gamma)
- Clec11a (C-type lectin domain family 11, member a)
- Il6st (interleukin 6 signal transducer)
- Sf3b1 (splicing factor 3b, subunit 1)
- Ptprc (protein tyrosine phosphatase receptor type C)
- Htra2 (HtrA serine peptidase 2)
- Gadd45a (growth arrest and DNA-damage-inducible 45 alpha)
- Fancd2 (Fanconi anemia, complementation group D2)
- Tal1 (T cell acute lymphocytic leukemia 1)
- Per2 (period circadian clock 2)
- Lmbr1l (limb region 1 like)
- Jak2 (Janus kinase 2)
- Gpc3 (glypican 3)
- Runx1 (runt related transcription factor 1)
